positive regulation of cellular response to insulin stimulus (GO:1900078)
Mus musculus, miEAA, GO Annotations indirect mature

microRNAs (22):
- mmu-miR-1251-5p
- mmu-miR-136-5p
- mmu-miR-155-5p
- mmu-miR-15a-5p
- mmu-miR-181a-5p
- mmu-miR-185-5p
- mmu-miR-1906
- mmu-miR-1933-3p
- mmu-miR-223-3p
- mmu-miR-3067-5p
- mmu-miR-340-5p
- mmu-miR-344f-3p
- mmu-miR-3473a
- mmu-miR-3473d
- mmu-miR-384-3p
- mmu-miR-541-5p
- mmu-miR-674-5p
- mmu-miR-692
- mmu-miR-741-3p
- mmu-miR-758-3p
- mmu-miR-882
- mmu-miR-9-5p
